Organism: Canis lupus familiaris
Source: Gene Ontology annotations
Aspect: cellular component
Evidence codes: IBA biological aspect of ancestor; IEA electronic annotation

Genes annotated directly (2):
- SRPRA (SRP receptor subunit alpha): part of, IEA
- SRPRB (SRP receptor subunit beta): part of, IBA

GO term: signal recognition particle receptor complex
A transmembrane heterodimeric protein located in the membrane of the rough endoplasmic reticulum. Both subunits contain GTPase domains with which signal recognition particle interacts. In the presence of GTP and SRP receptor, SRP is released from the ribosome-nascent chain complex.
Identifier: GO:0005785
Synonyms: SR complex
Parent terms: is a membrane protein complex; is a endoplasmic reticulum protein-containing complex; part of rough endoplasmic reticulum membrane
